# secondary active sulfate transmembrane transporter activity

Organism: Rattus norvegicus
Source: Gene Ontology annotations
Aspect: molecular function
Evidence codes: IEA electronic annotation; ISO sequence orthology; ISS sequence or structural similarity

Enables the secondary active transfer of sulfate from one side of a membrane to the other. Secondary active transport is the transfer of a solute across a membrane, up its concentration gradient. The transporter binds the solute and undergoes a series of conformational changes. Transport works equally well in either direction and is driven by a chemiosmotic source of energy. Secondary active transporters include symporters and antiporters.

Genes annotated directly (2):
- Slc13a1 (solute carrier family 13 member 1): enables, IEA; ISO
- Ucp2 (uncoupling protein 2): enables, ISS; IEA; ISO

Genes annotated directly: enables, IEA (7):
Slc26a3, Slc26a5, Slc26a11, Slc26a4, Slc26a2, Slc26a1, Slc26a6

Further genes annotated to more specific terms (2):
- Slc13a4 (solute carrier family 13 member 4)
- Slc26a8 (solute carrier family 26 member 8)

Identifier: GO:0008271
Synonyms: secondary active sulphate transmembrane transporter activity; sulphate porter activity
Parent terms: is a sulfate transmembrane transporter activity; is a secondary active transmembrane transporter activity
Child terms with annotated genes: sodium:sulfate symporter activity (2); sulfate:bicarbonate antiporter activity (2); sulfate:chloride antiporter activity (1)
